Organism: Xenopus laevis
Source: Alliance of Genome Resources disease annotations
Evidence codes: IEA electronic annotation

Associated genes (3):
- cav3.2.S (caveolin 3, gene 2 S homeolog): implicated via orthology, IEA based on CAV3 (Hsa)
- cav3.2.L (caveolin 3, gene 2 L homeolog): implicated via orthology, IEA based on CAV3 (Hsa)
- cav3.L (caveolin 3, gene 1 L homeolog): implicated via orthology, IEA based on CAV3 (Hsa)

Disease: hypertrophic cardiomyopathy 1
A familial hypertrophic cardiomyopathy that has material basis in heterozygous mutation in the MYH7 gene on chromosome 14q12.
Identifier: DOID:0110307
Synonyms: ASH; asymmetric septal hypertrophy; cardiomyopathy, familial hypertrophic 1; CARDIOMYOPATHY, HYPERTROPHIC, MIDVENTRICULAR, DIGENIC; CMH; CMH1
Parent terms: is a familial hypertrophic cardiomyopathy
